Organism: Homo sapiens
Source: singleCellBase
Tissue: Colon

Markers, PMID 31270164 (1):
CDK1

Cell type: Proliferating cells, Colon
Papers: High-dimensional cytometric analysis of colorectal cancer reveals novel mediators of antitumour immunity
